# GOBP_RHO_ACTIVATING_G_PROTEIN_COUPLED_RECEPTOR_SIGNALING_PATHWAY

Organism: Mus musculus
Source: MSigDB 2026.2.Mm, GO biological process

Rho-activating G protein-coupled receptor signaling pathway

Members (6):
- Adgrg1 (adhesion G protein-coupled receptor G1)
- Adgrl3 (adhesion G protein-coupled receptor L3)
- Arhgef1 (Rho guanine nucleotide exchange factor 1)
- Arhgef12 (Rho guanine nucleotide exchange factor 12)
- Gna12 (guanine nucleotide binding protein, alpha 12)
- Gna13 (guanine nucleotide binding protein, alpha 13)

Exact source: GO:0160221
